Q8T0K2
Drosophila melanogaster, GTRD 18.06

Method: at least one ChIP-seq meta-cluster of the factor in the promoter, -1000 to +100 bp from the transcription start site

Bound genes (1504):
CG12290, CG10731, CNBP, Galt, asRNA:CR46070, CG3842, snoRNA:Me18S-C419, CG13293, hid, Mo25, CG7985, Nup154, jbug, c12.1, larp, CG1532, CG5731, Dic1, rictor, FBgn0261014, CG9945, msb1l, RhoGAP18B, Dronc, Gbeta13F,
snoRNA:Psi18S-1275, CR43158, CG7156, CG2641, lncRNA:CR44868, CG5359, CG13185, Vsx2, FBgn0028974, Kcmf1, unc-104, Fhos, lncRNA:CR45363, sog, Atu, Orp8, sina, snoRNA:U49:66Db, CG1578, CG43897, CG8026, mor, Sfxn1-3, tRNA:Glu-TTC-1-4, Dr,
Cdep, mir-276a, MED25, CG8132, asRNA:CR45134, spg, Prestin, Slu7, Hsp110, CG3902, CG31145, PGRP-LF, Sec3, Lim1, Ant2, Plc21C, CR15345, Cbs, Atg8a, tRNA:Phe-GAA-1-5, MED19, Akt, lncRNA:CR30055, alpha-Est10, SLC5A11,
LanA, rdgB, Ptp10D, CG13955, CG14253, Targ2, Cyt-c-p, CCT5, stck, up, CG6495, lncRNA:CR45352, ATPsynC, puc, Chd64, mam, atos, mRpL2, RtGEF, eIF4G2, dally, CG12698, cpo, CG7692, CG31211,
zetaCOP, PGRP-LA, CG8420, Hr4, CG14304, baz, RanBPM, tRNA:Lys-TTT-2-1, Cerk, Fas2, CG33169, lncRNA:CR44068, CG31637, CG7656, tefu, Glut1, eIF4H1, homer, lncRNA:CR44713, Syn, a10, ATP8A, GluProRS, nclb, rols,
milt, wrd, uno, CG4042, FBgn0004364, Rok, CG46315, lncRNA:CR45916, CG8281, lncRNA:CR32027, rhea, heca, Pop4, nub, pnut, Samuel, CG12395, dpr18, lbm, Agpat1, RabX4, crol, Vav, CG34384, asRNA:CR43467,
CG17636, PolD1, CG31141, Npc2a, Pih1D1, Tsp, Agpat3, lncRNA:CR45533, ssp3, Cad87A, CG8010, Tsp42Ef, numb, dod, CG15019, MRP, CIAPIN1, Hel25E, Ack, CG8003, CG8419, aus, CG32645, MsrA, Afti,
Jupiter, bsk, Hs6st, PRL-1, lncRNA:CR44733, mRpL17, bin3, Gp93, Lpin, Spn42Da, CG11537, CG12128, shu, SecS, Arf6, CG7227, mir-308, smid, CG30414, CG5946, Arf1, NetA, CG31800, CG5715, Xe7,
alpha-Man-Ia, Mpcp2, Brca2, asRNA:CR43629, CG16779, CG15107, Snoo, Vps15, Ugt36D1, Efr, rdx, Stat92E, snRNP-U1-C, CG3764, CrebB, lili, snoRNA:229, GstE12, FoxK, FBgn0003328, Atpalpha, Zfrp8, Golgin97, dsd, Rpt1,
CG12730, Rack1, DCTN4-p62, kel, CG7600, CG13893, spoon, CLIP-190, CG14968, lncRNA:CR45681, lncRNA:CR44762, H15, a, apt, Srp19, Saysd1, CG8173, CG8034, snoRNA:Psi28S-2648, ATP8B, lncRNA:CR45997, CG18011, CG6847, Mnt, lin-28,
lncRNA:CR44714, RNF220, Ehbp1, Pde6, CG44325, CG14450, CG5114, RpS19a, Nedd4, retm, PGRP-LE, NUCB1, Arglu1, CG8155, gkt, CG30161, CG31559, Ahcy, HDAC6, Rbfox1, CG4942, mir-4978, mol, Rtnl2, robo2,
siz, CG14434, snoRNA:Dek-a, CtBP, ERR, bi, CG5674, cnn, CG7536, Dap160, Tsp96F, Ugt302C1, E(Pc), CG33941, Lam, REPTOR, CG3961, lncRNA:CR45564, Syx18, Ak3, spn-B, FBgn0259704, OtopLc, sowah, nero,
lncRNA:CR46204, Gbs-70E, CG9776, alpha-Man-Ib, Dredd, Glys, CG42748, Tpst, CG7484, Asph, sick, Lrch, sob, Rcd-1, Pdp, Pten, ftz-f1, CG10467, lncRNA:CR45187, CG9992, FBgn0265191, CG1812, CG7231, Regnase-1, CG9921,
Hrb98DE, Gale, Atxn7, CG1371, CG12768, Pi3K21B, CG42700, CG9107, CG30105, bab2, Agps, lncRNA:CR44985, vn, Top3beta, CG13784, spi, CG12567, kermit, Klp98A, CG2059, CheB38c, CG4612, CG1824, Mdh1, TP53INP,
IntS6, Glut4EF, tau, solo, CG13917, Nop17l, simj, barc, beat-Ia, CG12402, Mp, dbe, Mks1, Mob2, dpp, Targ1, Mical, Tis11, CG8673, Hmt4-20, mir-4980, FBgn0259979, rau, CG2246, Oatp74D,
HmgZ, RAF2, E(z), lab, APC4, rst, ash2, RhoL, Pglym78, Rme-8, Pdcd4, Epp, neur, mir-982, CG32369, SF2, CG9426, tRNA:Pro-AGG-1-3, CG32547, AIMP1, Tob, CG10479, TrxT, cu, lncRNA:CR44727,
CG6685, PAN2, Dh44, vimar, mdu, Nap1, CG17124, eIF4A, elB, Sec16, Dgk, Rab5, Dhit, DnaJ-H, Fic, chm, spin, CG46309, IP3K1, CG5381, CG3038, PolA2, syd, smg, Paics,
E23, CR33222, bip1, RpS29, nrv1, DCP2, mRpS6, Cul5, CG16972, hpo, CG13192, Sbf, RhoU, Ack-like, CG6766, CG34150, Hrb27C, snoRNA:Psi18S-920, crb, akirin, vir-1, CG11414, Snx27, Fit2, Ten-m,
zfh2, Sirup, CG17207, bun, Btnd, MFS10, nuf, mod(mdg4), Rgk1, brk, CG32313, mew, Sk1, beag, pch2, Nup93-1, CG5828, tRNA:iMet-CAT-1-5, sd, CG42516, Oseg2, SmD1, CG31460, CG3548, atms,
Eip63E, Acsl, Ccz1, MnM, CG32982, sra, CycG, FBgn0086047, lncRNA:CR46090, tio, lncRNA:CR45609, mrva, pbl, pdm3, MEP-1, ath, Nnf1a, CG31342, lncRNA:CR33963, dtn, CG9667, lncRNA:CR46094, RpL9, fy, brat,
Apc, asRNA:CR44989, px, Dh44-R2, RpL18A, CG16865, sky, Baldspot, FBgn0026370, Tpi, ATPsynB, Usp5, D19B, lncRNA:CR45531, mus312, cno, Megf8, CG10283, Elp6, CG31064, lncRNA:CR44172, CG18766, fz2, Mrp5, ctrip,
grnd, Nrt, g, CG1142, asRNA:CR45131, CG30159, bark, CrebA, lncRNA:CR44339, asRNA:CR44982, CG6707, asRNA:CR44018, PRAS40, rudhira, snoRNA:Psi28S-3327b, Trx2, Synj, sbb, GlcT, jp, mspo, lncRNA:CR43642, dhd, sdt, Ada,
snoRNA:Psi28S-3342, CG11737, Cad86C, lncRNA:CR45265, CG12814, caup, Gdh, lncRNA:CR45267, Nt5a, CG30099, RpS4, Ubr1, Stim, Rgl, Gabat, Mmp2, pad, MESR3, Pdp1, PH4alphaEFB, Ask1, Pvf1, bnl, wun, CkIIalpha,
CG33523, Zasp52, CG42331, frj, Sema2a, Vrp1, Pdk1, ec, Clic, Mef2, Mrp4, Parg, alpha-Cat, CG12828, Grip, CG33120, emb, Optix, Vha36-1, abo, Rga, Rab7, asRNA:CR45366, Nt5b, HDAC4,
ena, Svil, Fatp3, Cypl, Nurf-38, Cap-H2, ETHR, Ube3a, lncRNA:CR45183, Wdr92, Ald1, Atg3, CG18135, lncRNA:CR44974, mir-4974, NK7.1, Hsc70-4, Su(H), nudC, chrb, CG31041, step, gukh, CenG1A, CkIalpha,
CG18259, JhI-26, kuk, Gpdh1, BCL7-like, Nrg, CG7246, dap, Atox1, CG8187, Usp10, CG9628, Krn, E5, PKD, tRNA:Thr-AGT-1-4, SamDC, hrg, FBgn0001981, Tlk, lncRNA:CR45624, CG7115, snoRNA:Me18S-U1356a, smp-30, Mvl,
CG43102, CG13506, Pcyt1, CG5149, pxb, Spn, CG32486, rdgBbeta, Ubi-p63E, Lasp, imd, St3, FucTB, CG5180, FeCH, l(3)L1231, CG9328, G9a, fand, bys, Ns1, CG6106, Invadolysin, CG32221, CG8924,
FBgn0050497, CG1575, CG13373, CG4239, Hira, CG9132, Axud1, sgg, spri, Noa36, CG12991, CG33111, GstE11, CG17321, ogre, m-cup, Adar, lncRNA:CR46085, CG6983, CG1146, snoRNA:Me18S-A469, CG11597, gudu, lncRNA:CR45805, sofe,
fng, Sara, CG6420, eEF1alpha1, stj, norpA, Cyp6a22, lncRNA:CR45201, Drak, Sap130, Blimp-1, cert, CG3862, ari-1, Sf3b6, mir-4949, RpL36A, MED14, Adk3, TfIIS, Fit1, Gbs-76A, Liprin-gamma, Prx6b, CG3626,
peb, CG17834, CG13300, IRSp53, CG17600, NetB, sff, CG10512, RpL28, cnc, ush, Pus1, Fs(2)Ket, PIG-K, trc, CG11367, CG32137, dnc, asRNA:CR42871, bol, Ubc2, CG6656, CG42524, Glyp, snoRNA:Me18S-A1806,
Con, lbe, SCAR, CG4733, Jarid2, mRpL3, CG32066, Naxe, melt, trbl, CG12375, eRF1, MME1, CG1910, mfrn, GstO1, CG13339, lncRNA:CR45217, Ntan1, CG15375, Syx17, Sar1, foi, eyg, CG14995,
tRNA:Leu-CAA-2-3, Scm, Bet1, pan, jigr1, CG13032, Hrs, Tao, Slik, Dmtn, capu, lncRNA:CR44717, mfr, lncRNA:CR44712, InR, Tret1-1, ZAP3, CG3919, ZnT86D, CG10098, Nufip, CG15082, bs, CG9175, Tusp,
lncRNA:CR45438, Indy, CCT2, sif, nopo, cher, snoRNA:Me28S-A1322, CG3386, phu, Idh3b, CG46321, yuri, CG32264, 14-3-3zeta, RecQ5, l(3)neo38, Eip74EF, sqh, CG43693, su(f), lncRNA:CR44999, Aef1, raskol, Gug, RyR,
Ubx, FBgn0267912, betaTub97EF, CG10444, CG4619, mib2, Abcd1, asRNA:CR43933, Bx, Psa, abs, RpL8, mir-2496, Fmr1, RhoGAP100F, CHKov1, side-V, wdb, COX7CL, CG5235, lncRNA:CR43719, CG3909, Vps39, CG9304, Cmtr1,
Sxl, Unr, hng1, CG42663, ScsbetaG, CG11964, ND-B14.5B, mthl5, Hil, emc, Ptpmeg2, Cip4, pico, a6, CG4610, bib, RpL23A, pns, asRNA:CR46048, pyd, Meltrin, asRNA:CR44429, lncRNA:CR44805, Rtf1, klar,
CG7706, fz, glec, gzl, Dll, N, CG5196, CG2921, asRNA:CR45520, rempA, CG13690, CG2875, snRNA:U1:95Ca, shot, FBgn0027341, kibra, Ada2b, CG33090, SppL, RpS6, mRF1, edl, Treh, kra, Ir60b,
PolH, red, Kdm2, CG11825, sqz, hts, CG33170, cuff, Faa, mri, Plp, Der-2, CG10864, CG43954, CG14223, NSD, PEK, cv-2, drongo, CG14502, CG13937, asRNA:CR45008, Tmep, otk2, Klc,
lncRNA:CR44489, Hr78, kuz, Dek, ktub, GstD1, mbt, eIF2Bdelta, FBgn0038639, CG14244, CG15404, lncRNA:CR33987, CG13698, CG34117, Rubicon, arm, ATPsynF, Trf2, lncRNA:CR43626, Rab14, Egfr, CG13014, lncRNA:CR13130, FBgn0266421, snoRNA:Or-aca2,
ctp, CG15747, Cdc37, mir-4968, Ten-a, mGluR, CG6254, Diedel, CG42374, c12.2, eIF4E1, stwl, CR44003, mthl10, CG3638, His3.3B, eRF3, ems, Alh, LpR2, Tep4, Bicra, Rm62, SMSr, FBgn0086082,
mxt, Hr3, shep, Pi3K68D, lncRNA:CR46006, CadN, dbr, Rab3-GAP, lncRNA:CR44092, Rcd2, COX7AL2, jar, CG17068, CG9547, asRNA:CR45714, jim, CYLD, CheB42c, Pits, jvl, CG3793, x16, SkpA, CG42340, Pax,
tRNA:Pro-AGG-1-4, Cp110, CG17544, Meics, dl, IntS8, mon2, NFAT, goe, Dscam1, Ctr9, P5cr-2, knon, Taf1, CG6867, toc, CG30020, Msp300, ken, sesB, tRNA:Ser-AGA-2-4, CG44088, ko, Myc, nac,
IntS2, Mcr, Tsp42Ea, CG6966, Toll-7, dar1, SK, CG13671, Mccc1, Rim2, CG33096, CG10984, CG16903, hppy, Pal1, CG9331, l(3)04053, Bin1, Galphao, CG45088, lncRNA:CR46258, Hsp60A, CG42238, Chsy, Sfp26Ad,
shn, Wdr62, Cyt-b5-r, gol, spen, CG30394, CG11927, CG4598, Ndfip, Eip75B, mir-9377, cype, su(sable), CG13850, l(2)34Fd, CG33453, CG30289, su(w[a]), Rpn8, asRNA:CR43833, Pbp49, Sras, snoRNA:Psi28S-1180, lncRNA:CR45670, CG1572,
CG8671, lola, ovo, Fib, CG4789, CG10660, Xrp1, CG33095, Gyc76C, asRNA:CR44019, lncRNA:CR45540, CG11788, MYPT-75D, asRNA:CR43957, Frl, tkv, CG6454, mib1, CG9205, CG33298, Pura, CG34228, mirr, Vha16-1, Tnpo,
Tailor, Dyrk2, tutl, CG10565, lap, l(2)k09913, SC35, Wnt5, Scsalpha2, CG6424, erm, Det, FBgn0259822, VhaM9.7-c, lncRNA:CR44749, BTBD9, Dgp-1, pcs, for, asRNA:CR45175, east, mei-S332, CG31717, CG17928, bowl,
Gclc, nebu, Tsp66E, Khc-73, Ugt36A1, CG34015, FBgn0259705, lncRNA:CR44809, Prosalpha4, Pkc98E, Tollo, CG11882, RpS14b, Calx, CG13484, lncRNA:CR44556, Abcd3, Liprin-alpha, D2hgdh, THADA, lncRNA:CR42719, Ero1L, mir-282, stc, mTor,
RN-tre, Tango2, eco, FBgn0284250, GLS, Myo10A, CG9171, caps, CG6231, svp, 5-HT7, CG9849, CG9932, Nost, CG13531, B4, Set2, Chpf, beta-Man, snoRNA:Psi28S-3327a, FBgn0266526, CG1998, CG11109, CG8668, fax,
CG2310, CG11362, miple2, CG2972, lncRNA:CR44759, Adat1, CG17328, Rab30, stops, lgs, RpS15Aa, Best1, Unc-76, nonA, rpr, Tmem214, Ptp99A, CG3085, tRNA:Trp-CCA-2-2, nej, dnr1, CG5087, CG9114, Ak2, pths,
MED7, Uch-L5, Gdap2, SNF4Agamma, scyl, Thor, nmo, bsd, MESR4, CG10527, Uhg8, Sirt2, Rbbp5, Nipsnap, mRpS21, Gs1, Sema1b, eIF2A, FucT6, CG5953, Atet, asRNA:CR43889, Src64B, myo, CG3036,
Dhpr, mthl14, mir-303, lncRNA:CR45962, Ogdh, snRNA:U5:63BC, CG5004, Nelf-E, ci, DopEcR, Sans, CG6191, lncRNA:CR44763, sns, nolo, fray, RpL37-1, Mettl3, dup, Ankle2, CG7166, snoRNA:Psi18S-176, Ace, PAN3, CG42307,
CG14561, Fer2LCH, srp, onecut, CG31809, Nprl3, mtgo, mRpS26, CG1806, gce, Pop1, gprs, salr, ebo, Got2, dlg1, pAbp, Imp, WASp, Dsp1, Ppa, AstA-R1, RpLP0-like, dlp, Naprt,
asRNA:CR45868, grh, CG15027, asRNA:CR45929, lncRNA:CR43907, T48, Nuak, FER, tRNA:Phe-GAA-1-4, PGRP-LC, Usp7, Sema5c, sbm, Mlf, Mat89Ba, hh, CG5199, GEFmeso, Or88a, snoRNA:Me18S-U1356b, Gdi, BOD1, CG45085, EndoGI, asRNA:CR43466,
mRpL4, Pde8, CG17002, dve, ClC-c, CG7458, conv, REG, Pgant9, CG43293, CR45315, Sgs1, Set8, muc, Alg2, mbl, Pka-R2, CG12091, CG30156, CG3918, lncRNA:CR45939, ras, lncRNA:CR43956, mRpL33, CG31038,
hng3, Den1, CG46339, La, qm, soti, Papss, lncRNA:CR43314, asRNA:CR46104, Esyt2, FBgn0033075, Dys, FBgn0036125, cana, CR45716, comm, Rtnl1, PTP-ER, Psf3, CG9674, alphaTub84B, RhoGAP19D, lncRNA:CR44103, exex, LSm7,
BtbVII, btd, snoRNA:185, CG15073, snoRNA:U49:66Da, Cnot4, lncRNA:CR44991, lncRNA:CR44619, HipHop, Abl, tei, tai, Letm1, lncRNA:CR44715, CG5577, ome, hoe2, tRNA:Trp-CCA-2-5, CHES-1-like, msn, dpy, CG31279, RpS5a, asRNA:CR46082, lva,
mRpS11, vig2, CtsF, Poxm, CG30015, EcR, CG15120, Rac2, Scr, ttk, mim, CG34250, nemy, CG43867, woc, mir-4985, CG33947, drpr, TAF1B, Dab, corn, vari, RpL14, NELF-B, ro,
inv, alph, DPCoAC, CG17786, Prosbeta1, CG15743, CG11030, CG31729, CG3847, porin, CG7565, Hph, kcc, CG46311, Pgk, Nadk1a, CG7430, wuho, nkd, sno, Srp72, wit, raw, unc, CG42673,
CG14657, Srrm1, SH3PX1, Dp1, tou, Delta, ens, tRNA:Ile-AAT-1-8, Uhg1, CG31522, CG15097, CG45049, Traf4, olf413, vas, Rtel1, CAHbeta, Alk, Hers, stx, by, Exn, Bacc, lncRNA:CR43641, tRNA:iMet-CAT-1-4,
pk, puf, HPS4, Tl, fz3, pnt, Sec24CD, Dfd, CG10874, Spn88Ea, Droj2, lncRNA:CR41257, Bmcp, Mtmr6, CG14641, Trp1, Tango14, lncRNA:CR45938, msi, CG7369, Ada3, ptc, ct, Octalpha2R, eIF3l,
Alp12, Cka, Ubqn, CstF64, robo1, Sf3a2, Pde11, asRNA:CR45135, fbp, snoRNA:Me28S-G3081a, Dph1, Tfb1, Rrp42, Graf, Mettl5, asRNA:CR45969, Myb, CG16896, Gadd45, CG42637, smash, CG4995, CG34007, Cftr, pum,
CG4440, mahj, PNUTS, unc-5
